thymocyte apoptotic process
Homo sapiens, Gene Ontology annotations

Any apoptotic process in a thymocyte, an immature T cell located in the thymus.

Identifier: GO:0070242
Parent terms: is a T cell apoptotic process
Aspect: biological process
Evidence codes: IEA electronic annotation; ISS sequence or structural similarity

Genes annotated directly (1):
- GLI3 (GLI family zinc finger 3): involved in, ISS; IEA
